ZNF793
Homo sapiens, miEAA, NPInter mature

microRNAs (31):
hsa-miR-1279, hsa-miR-1289, hsa-miR-130a-3p, hsa-miR-144-3p, hsa-miR-155-3p, hsa-miR-186-3p, hsa-miR-2053, hsa-miR-224-3p, hsa-miR-23a-3p, hsa-miR-23b-3p, hsa-miR-23c, hsa-miR-302b-3p, hsa-miR-302c-3p, hsa-miR-302d-3p, hsa-miR-3143, hsa-miR-3145-3p, hsa-miR-3198, hsa-miR-3200-3p, hsa-miR-4284, hsa-miR-4289, hsa-miR-4294, hsa-miR-4309, hsa-miR-449c-3p, hsa-miR-493-3p, hsa-miR-495-3p,
hsa-miR-502-3p, hsa-miR-522-3p, hsa-miR-569, hsa-miR-606, hsa-miR-668-3p, hsa-miR-889-3p
